Organism: Homo sapiens
Source: HGNC gene groups

Nuclear-encoded mitochondrial (27):
NMTRL-TAA6-1, NMTRQ-TTG6-1, NMTRQ-TTG1-1, NMTRQ-TTG2-1, NMTRQ-TTG4-1, NMTRQ-TTG15-1, NMTRQ-CTG1-1, NMTRQ-TTG11-1, NMTRQ-TTG3-1, NMTRQ-TTG14-1, NMTRS-TGA1-1, NMTRS-TGA2-1, NMTRQ-TTG13-1, NMTRS-TGA3-1, NMTRL-TAA5-1, NMTRQ-TTG10-1, NMTRL-TAA3-1, NMTRL-TAA1-1, NMTRQ-TTG12-1, NMTRQ-TTG5-1, NMTRQ-TTG9-1, NMTRQ-TTG8-1, NMTRL-TAA4-1, NMTRQ-TTG7-1, NMTRP-TGG1-1,
NMTRL-TAA2-1, NMTRV-TAC1-1

Cytoplasmic (562):
TRF-GAA1-4, TRL-CAG1-4, TRY-GTA8-1, TRI-TAT2-3, TRM-CAT7-1, TRG-GCC2-1, TRS-TGA4-1, TRG-GCC2-6, TRG-GCC3-1, TRG-TCC1-1, TRT-TGT1-1, TRD-GTC9-1, TRV-TAC3-1, TRY-GTA3-1, TRS-GCT5-1, TRT-CGT5-1, TRI-AAT12-1, TRA-TGC4-1, TRA-AGC9-1, TRS-AGA2-4, TRQ-TTG5-1, TRG-CCC3-1, TRP-CGG1-3, TRL-AAG2-4, TRQ-CTG3-1,
TRL-TAG1-1, TRE-CTC5-1, TRN-GTT12-1, TRL-CAA1-1, TRL-AAG2-2, TRC-ACA1-1, TRG-GCC2-4, TRX-CAT2-1, TRM-CAT5-2, TRC-GCA9-3, TRG-GCC1-1, TRK-CTT2-4, TRD-GTC2-3, TRQ-CTG11-1, TRG-GCC6-1, TRC-GCA8-1, TRE-CTC1-4, TRI-AAT5-1, TRU-TCA1-1, TRR-TCG5-1, TRE-CTC2-1, TRF-GAA6-1, TRF-GAA1-2, TRQ-TTG3-2, TRC-GCA17-1,
TRP-CGG1-2, TRA-AGC8-1, TRH-GTG1-8, TRK-TTT11-1, TRP-AGG1-1, TRE-TTC14-1, TRR-TCT3-1, TRA-AGC18-1, TRS-AGA2-5, TRN-GTT23-1, TRG-CCC6-1, TRP-GGG1-1, TRN-ATT1-2, TRV-CAC9-1, TRG-TCC2-4, TRS-CGA2-1, TRD-GTC8-1, TRK-TTT3-5, TRL-CAG1-2, TRN-GTT17-1, TRI-AAT2-1, TRW-CCA2-1, TRX-CAT1-1, TRN-GTT4-1, TRA-AGC2-1,
TRT-TGT6-1, TRL-CAG1-5, TRQ-CTG7-1, TRG-CCC2-1, TRN-GTT2-6, TRA-AGC19-1, TRD-GTC5-1, TRD-GTC2-11, TRK-CTT5-1, TRS-CGA1-1, TRC-GCA6-1, TRQ-TTG10-1, TRA-AGC14-1, TRP-AGG2-8, TRI-AAT7-2, TRL-TAA4-1, TRU-TCA2-1, TRP-TGG3-1, TRN-GTT20-1, TRW-CCA3-3, TRR-CCG1-2, TRK-CTT7-1, TRT-TGT3-1, TRK-TTT14-1, TRN-GTT2-7,
TRA-AGC1-1, TRS-AGA4-1, TRK-TTT1-1, TRS-TGA2-1, TRQ-CTG8-3, TRM-CAT1-1, TRK-TTT7-1, TRA-AGC6-1, TRY-GTA6-1, TRP-TGG3-3, TRL-TAA2-1, TRQ-CTG1-5, TRA-AGC21-1, TRL-AAG6-1, TRL-AAG1-2, TRP-CGG1-1, TRP-TGG3-5, TRN-GTT21-1, TRQ-TTG1-1, TRL-AAG7-1, TRN-GTT9-1, TRV-CAC10-1, TRF-GAA7-1, TRA-AGC17-1, TRT-CGT4-1,
TRQ-CTG17-1, TRV-AAC1-5, TRY-GTA4-1, TRE-TTC7-1, TRV-AAC1-2, TRK-CTT10-1, TRT-TGT5-1, TRF-GAA12-1, TRG-CCC2-2, TRN-GTT16-1, TRY-GTA12-1, TRSUP-TTA1-1, TRS-GCT2-1, TRA-AGC8-2, TRN-GTT2-8, TRV-AAC7-1, TRI-AAT8-1, TRC-GCA2-1, TRA-AGC11-1, TRK-CTT13-1, TRQ-CTG1-2, TRL-CAG1-6, TRL-CAG1-7, TRG-TCC2-3, TRQ-CTG3-2,
TRL-CAG1-3, TRR-CCT1-1, TRG-GCC1-2, TRA-AGC12-2, TRG-TCC2-2, TRE-TTC13-1, TRE-TTC8-1, TRQ-TTG6-1, TRUND-NNN1-1, TRC-GCA16-1, TRQ-CTG1-4, TRW-CCA3-1, TRL-CAG2-1, TRT-AGT4-1, TRA-TGC3-2, TRC-GCA2-4, TRP-AGG2-3, TRI-AAT5-2, TRY-GTA9-1, TRN-GTT25-1, TRK-CTT1-2, TRC-GCA15-1, TRF-GAA11-1, TRG-CCC5-1, TRF-GAA10-1,
TRV-CAC1-4, TRE-CTC3-1, TRA-AGC7-1, TRI-TAT3-1, TRR-CCT5-1, TRA-CGC1-1, TRI-GAT1-2, TRE-TTC4-2, TRX-CAT1-3, TRN-GTT2-5, TRN-GTT15-2, TRN-GTT7-1, TRG-TCC5-1, TRS-GCT4-1, TRN-GTT15-1, TRR-TCT1-1, TRM-CAT2-1, TRK-TTT3-2, TRG-GCC1-5, TRA-AGC10-1, TRN-GTT16-3, TRA-CGC5-1, TRS-GCT4-2, TRA-AGC13-2, TRV-CAC14-1,
TRH-GTG1-6, TRL-AAG5-1, TRD-GTC2-5, TRA-AGC16-1, TRP-AGG2-7, TRA-AGC18-2, TRC-GCA2-2, TRA-AGC13-1, TRK-CTT16-1, TRE-TTC1-2, TRC-GCA9-2, TRM-CAT6-1, TRV-AAC1-1, TRA-AGC12-3, TRP-AGG2-6, TRK-TTT3-3, TRL-AAG8-1, TRN-GTT9-2, TRT-AGT2-1, TRR-TCT3-2, TRT-CGT2-1, TRE-TTC1-1, TRN-GTT19-2, TRA-AGC2-2, TRK-TTT5-1,
TRR-TCG1-1, TRX-CAT1-8, TRV-AAC1-4, TRI-AAT6-1, TRS-CGA4-1, TRN-GTT8-1, TRG-TCC4-1, TRL-TAG3-1, TRUND-NNN2-1, TRT-TGT2-1, TRA-AGC14-2, TRH-GTG1-4, TRR-CCT2-1, TRK-CTT2-1, TRT-AGT6-1, TRA-TGC8-1, TRL-TAA5-1, TRI-GAT1-3, TRF-GAA9-1, TRD-GTC2-10, TRI-AAT3-1, TRE-TTC3-1, TRX-CAT1-4, TRP-TGG4-1, TRD-GTC2-1,
TRE-TTC2-2, TRV-CAC13-1, TRD-GTC2-6, TRG-TCC6-1, TRN-ATT1-1, TRS-AGA2-2, TRA-TGC2-1, TRP-AGG2-5, TRH-GTG1-5, TRR-CCT6-1, TRN-GTT5-1, TRN-GTT16-5, TRV-CAC1-7, TRS-GCT4-3, TRH-GTG1-1, TRS-GCT1-1, TRF-GAA1-3, TRQ-CTG16-1, TRN-GTT2-3, TRG-TCC2-1, TRA-CGC4-1, TRK-CTT2-3, TRL-AAG2-3, TRG-CCC8-1, TRQ-CTG1-3,
TRL-CAG1-1, TRD-GTC2-9, TRC-GCA21-1, TRF-GAA4-1, TRD-GTC10-1, TRX-CAT1-6, TRV-CAC4-1, TRK-TTT9-1, TRY-GTA10-1, TRM-CAT4-1, TRT-AGT3-1, TRL-CAA3-1, TRY-GTA5-5, TRS-AGA1-1, TRP-TGG2-1, TRK-TTT8-1, TRQ-CTG8-2, TRN-GTT13-1, TRI-AAT5-3, TRC-GCA4-1, TRK-CTT1-1, TRL-CAA6-1, TRI-AAT5-4, TRM-CAT3-2, TRA-AGC5-1,
TRI-TAT2-1, TRS-AGA3-1, TRY-GTA5-2, TRC-GCA12-1, TRC-GCA10-1, TRP-CGG2-1, TRR-ACG2-2, TRV-CAC3-1, TRN-GTT2-2, TRUND-NNN4-1, TRK-TTT12-1, TRE-CTC1-7, TRD-GTC2-4, TRM-CAT5-1, TRE-TTC4-1, TRT-AGT1-2, TRF-GAA1-1, TRR-CCG2-1, TRE-CTC16-1, TRC-GCA20-1, TRI-AAT11-1, TRL-TAA1-1, TRI-AAT9-1, TRS-AGA6-1, TRK-TTT13-1,
TRY-GTA5-1, TRQ-CTG10-1, TRA-AGC9-2, TRS-CGA3-1, TRE-TTC10-1, TRV-AAC1-3, TRF-GAA3-1, TRE-CTC7-1, TRQ-TTG2-1, TRUND-NNN5-1, TRT-AGT1-3, TRY-GTA7-1, TRR-CCG1-3, TRS-GCT6-1, TRK-TTT10-1, TRC-GCA22-1, TRL-TAG2-1, TRG-TCC3-1, TRQ-CTG1-1, TRV-CAC11-1, TRG-CCC7-1, TRD-GTC2-7, TRH-GTG2-1, TRK-TTT15-1, TRV-CAC1-2,
TRV-CAC5-1, TRT-AGT5-1, TRA-AGC15-1, TRU-TCA3-1, TRV-CAC7-1, TRT-CGT3-1, TRQ-CTG6-1, TRP-AGG4-1, TRK-TTT3-4, TRR-TCG2-1, TRR-CCT9-1, TRF-GAA1-5, TRQ-CTG13-1, TRV-AAC3-1, TRA-AGC12-1, TRQ-CTG5-1, TRD-GTC4-1, TRT-AGT2-2, TRP-TGG3-4, TRK-CTT2-5, TRK-CTT2-2, TRE-TTC5-1, TRC-GCA9-4, TRN-GTT2-1, TRF-GAA5-1,
TRP-AGG3-1, TRA-CGC2-1, TRS-AGA2-3, TRQ-CTG8-1, TRG-CCC1-1, TRK-CTT8-1, TRL-AAG1-1, TRC-GCA18-1, TRH-GTG1-2, TRW-CCA3-2, TRE-CTC1-6, TRR-TCG3-1, TRY-GTA5-4, TRL-AAG2-1, TRS-TGA3-1, TRQ-TTG3-1, TRE-TTC6-1, TRA-CGC3-1, TRD-GTC1-1, TRA-TGC6-1, TRC-GCA5-1, TRR-ACG2-4, TRP-TGG1-1, TRP-AGG2-4, TRL-CAG2-2,
TRE-CTC1-5, TRV-CAC11-2, TRK-CTT6-1, TRR-TCG6-1, TRK-TTT2-1, TRX-CAT3-1, TRK-TTT6-1, TRV-CAC2-1, TRR-CCT3-1, TRK-CTT14-1, TRK-CTT9-1, TRS-TGA1-1, TRV-TAC2-1, TRE-TTC8-2, TRM-CAT3-1, TRC-GCA2-3, TRM-CAT4-2, TRR-ACG2-3, TRC-GCA19-1, TRG-GCC1-3, TRT-AGT1-1, TRK-TTT3-1, TRS-ACT1-1, TRG-CCC1-2, TRK-TTT4-1,
TRN-GTT6-1, TRX-CAT1-5, TRE-CTC1-2, TRE-TTC12-1, TRH-GTG1-9, TRK-CTT11-1, TRR-ACG1-2, TRL-AAG4-1, TRR-ACG1-1, TRN-GTT3-1, TRM-CAT4-3, TRV-CAC1-3, TRR-CCG1-1, TRY-GTA11-1, TRI-AAT5-5, TRUND-NNN3-1, TRI-AAT1-1, TRS-AGA2-1, TRP-TGG3-2, TRL-CAA4-1, TRT-AGT7-1, TRV-AAC4-1, TRG-GCC2-5, TRV-CAC1-1, TRC-GCA3-1,
TRY-GTA5-3, TRL-CAA2-1, TRA-AGC24-1, TRC-GCA9-1, TRG-GCC1-4, TRR-CCT7-1, TRN-GTT11-1, TRH-GTG1-3, TRC-GCA11-1, TRL-AAG1-3, TRG-GCC4-1, TRA-TGC5-1, TRT-CGT1-1, TRN-GTT22-1, TRS-AGA5-1, TRN-GTT24-1, TRT-TGT4-1, TRI-AAT10-1, TRI-AAT4-1, TRR-ACG1-3, TRL-TAG4-1, TRR-TCT5-1, TRV-CAC8-1, TRA-AGC20-1, TRG-TCC2-5,
TRQ-CTG9-1, TRV-TAC4-1, TRA-TGC7-1, TRW-CCA5-1, TRC-GCA14-1, TRK-CTT3-1, TRE-TTC2-1, TRG-GCC5-1, TRL-TAA3-1, TRN-GTT2-4, TRH-GTG1-7, TRI-TAT1-1, TRG-GCC2-3, TRC-GCA13-1, TRK-CTT4-1, TRI-AAT7-1, TRR-TCT4-1, TRK-CTT15-1, TRF-GAA2-1, TRC-GCA7-1, TRC-GCA23-1, TRQ-CTG2-1, TRV-CAC6-1, TRA-TGC9-1, TRR-ACG2-1,
TRV-CAC1-5, TRD-GTC2-2, TRC-GCA25-1, TRK-CTT12-1, TRY-GTA2-1, TRV-TAC1-1, TRS-AGA2-6, TRN-GTT11-2, TRE-CTC1-1, TRQ-CTG4-2, TRE-CTC1-3, TRQ-TTG4-1, TRV-AAC2-1, TRV-AAC6-1, TRD-GTC3-1, TRW-CCA1-1, TRX-CAT1-2, TRA-AGC23-1, TRY-GTA1-1, TRV-CAC1-6, TRL-CAA1-2, TRY-ATA1-1, TRN-GTT18-1, TRL-CAA5-1, TRE-TTC9-1,
TRG-GCC2-2, TRP-AGG2-2, TRD-GTC6-1, TRQ-CTG12-1, TRV-TAC1-2, TRT-CGT6-1, TRN-GTT10-1, TRN-GTT26-1, TRX-CAT1-7, TRI-GAT1-1, TRI-TAT2-2, TRA-TGC1-1, TRS-GCT3-1, TRC-GCA1-1, TRF-GAA1-6, TRD-GTC2-8, TRN-GTT27-1, TRR-CCT4-1, TRP-AGG6-1, TRC-GCA24-1, TRP-AGG2-1, TRF-GAA8-1, TRQ-TTG3-3, TRA-AGC4-1, TRR-TCG4-1,
TRG-TCC2-6, TRN-GTT1-1, TRA-AGC3-1, TRE-TTC11-1, TRR-TCT2-1, TRV-AAC5-1, TRQ-CTG4-1, TRL-AAG3-1, TRA-TGC3-1, TRP-TGG5-1, TRG-CCC4-1, TRW-CCA4-1

Mitochondrially encoded (22):
MT-TP MT-TS2 MT-TE MT-TD MT-TN MT-TY MT-TL2 MT-TQ MT-TI MT-TV MT-TL1 MT-TA MT-TF MT-TH MT-TG MT-TK MT-TM MT-TS1 MT-TT MT-TW MT-TC MT-TR

Gene group: Transfer RNAs (TR)
A Transfer RNA (abbreviated tRNA and archaically referred to as sRNA abbreviating soluble RNA) is an adaptor molecule composed of RNA, typically 73 to 94 nucleotides in length, that serves as the physical link between the nucleotide sequence of nucleic acids ( DNA and RNA ) and the amino acid sequence of proteins. It does this by carrying an amino acid to the protein synthetic machinery of a cell ( ribosome ) as directed by a three-nucleotide sequence ( codon ) in a messenger RNA (mRNA). As such, tRNAs are a necessary component of protein translation, the biological synthesis of new proteins according to the genetic code.  The specific nucleotide sequence of an mRNA specifies which amino acids are incorporated into the protein product of the gene from which the mRNA is transcribed, and the role of tRNA is to specify which sequence from the genetic code corresponds to which amino acid. One end of the tRNA matches the genetic code in a three-nucleotide sequence called the anticodon. The anticodon forms three base pairs with a codon in mRNA during protein biosynthesis. The mRNA encodes a protein as a series of contiguous codons, each of which is recognized by a particular tRNA. On the other end of the tRNA is a covalent attachment to the amino acid that corresponds to the anticodon sequence. Each type of tRNA molecule can be attached to only one type of amino acid, so each organism has many types of tRNA (in fact, because the genetic code contains multiple codons that specify the same amino acid, there are many tRNA molecules bearing different anticodons which also carry the same amino acid).   References: PMID:32090359, PMID:26673694.
Identifier: HGNC group 478
Parent terms: subgroup of Non-coding RNAs
Child terms with annotated genes: Nuclear-encoded mitochondrial transfer RNAs (NMTR) (27); Cytoplasmic transfer RNAs (TR) (562); Mitochondrially encoded transfer RNAs (MT-T) (22)
